Phenotype: neurite
Species: Drosophila melanogaster
Database: FlyBase phenotype annotations (phenotypic class, or the anatomical structure affected)
Description: One of the processes or extensions of a neuron, axon or dendrite or cell body fiber.
Identifier: FBbt:00005113
Parent terms: is a cell component; part of neuron
Child terms with annotated genes: dendrite (218)

Genes whose perturbation gives this phenotype (14):
- abs (abstrakt): abs<14B> (heat sensitive) PMID:10607561
- ato (atonal): ato<w> (third instar larval stage) PMID:24571981; ato<1> (somatic clone, third instar larval stage) PMID:24571981
- CASK (CASK): CASK<β-null> (larval stage) PMID:37805506
- Dscam1 (Down syndrome cell adhesion molecule 1): Dscam1<20> (larval stage, somatic clone) PMID:32792493
- ems (empty spiracles): ems<3> (cell autonomous, somatic clone) PMID:17314131
- fru (fruitless): fru<NP0021> (adult stage, male, somatic clone) PMID:27265393
- Manf (Mesencephalic astrocyte-derived neurotrophic factor): Manf<Δ96> (larval stage) PMID:19164766
- Nos (Nitric oxide synthase): Nos<ΔN-ter> (adult stage) PMID:32598344
- Nrg (Neuroglian): Nrg<849> (P-stage, ectopic) PMID:34276554; Nrg<892> (adult stage, ectopic) PMID:34276554; Nrg<l10> (adult stage, ectopic) PMID:34276554; 1 more
- PlexA (Plexin A): PlexA<22> (P-stage) PMID:38738602; PlexA<MB09499> (P-stage) PMID:38738602
- robo1 (roundabout 1): robo1<Δ1> (adult stage, male, somatic clone) PMID:27265393
- robo3 (roundabout 3): robo3<1> (adult stage, ectopic, female, somatic clone) PMID:27265393
- Sec5 (Secretory 5): Sec5<E10> PMID:12575951
- Sec8 (Secretory 8): Sec8<KG02723> PMID:16351720

Further genes annotated to more specific terms (214):
Pi3K92E, Grip71, GM130, G9a, Blos1, trn, pasha, nAChRalpha7, D, Ret, shot, Wnt5, Dlic, ctp, cnn, cypress, IKKepsilon, Girdin, ponderosa, xit, raw, ChAT, TBPH, lola, Lkb1,
egr, yew, DIP-beta, Khc, shrb, lent, cnc, pros, par-1, Pten, AP-2mu, INPP5E, path, LpR1, bleb, aspn, sn, Nmnat, FoxP, Adf1, Fmr1, fra, AGO1, cv-c, Dronc,
Sema2b, polk, eff, futsch, stan, Yif1, AP-2alpha, Sec23, tilB, brm, pnr, l(3)2727, unc-104, S6k, mav, Ca-beta, chb, mace, Strip, Efa6, EloC, Mi-2, Dysb, unc, nompB,
bum, Mitofilin, fne, nAChRalpha6, Pak, orion, milt, dock, Vps28, Mical, Dcr-1, Cby, tum, chico, limber, mts, Rab5, tsr, spas, Ptp69D, stai, gro, Tsc1, Abl, Su(z)12,
Tbcd, Iswi, Atpalpha, alphaTub84B, Rab1, scnt, trc, babos, rictor, Alg10, usp, Akt, fry, mTor, Kat60, stum, Fign, lwr, dgt6, Yip1d1, acj6, kat-60L1, Pc, Cep89, ena,
Lis-1, robl, dally, Diap1, kn, fs(1)h, tutl, E(z), twy, E(bx), InR, caps, Sox14, mora, Dark, Rho1, drpr, wgn, heca, ss, wdb, bdwf, mir-124, Nak, saguaro,
ct, Pex16, Uba1, camo, tym, sev, Sin1, raptor, Toll-6, Sox15, Cep97, spn-F, Vap33, Klc, Syx7, Svip, l(3)3425, Atg8a, Patronin, Atg1, fd3F, Pink1, shrv, p120ctn, esc,
velo, ttv, seq, Sec71, Sumo, Sar1, norpA, kay, esn, dgt5, prd1, capt, Sema1a, GLaz, rempA, maf-S, wts, Atg5, AP-1-2beta, Cdc42, Pka-C1, PlexB, lackluster, Dcp-1, l(3)9374,
Arpc1, prel, SREBP, drl, gcm, Rheb, nudE, proj, sli, Imp, Dhc64C, Rnb, l(3)8172, gammaTub23C
